BIRC7 (baculoviral IAP repeat containing 7)
Homo sapiens, LncTarD

Positively regulated targets (1):
- LNCRNA-ATB (lncRNA activated by TGF-beta): Kidney disease, epithelial to mesenchymal transition(+); PMID 31700899
